BRD4 (bromodomain containing 4) (part 1 of 18)
Homo sapiens, GTRD 20.06

Method: at least one ChIP-seq meta-cluster of the factor in the promoter, -1000 to +100 bp from the transcription start site

Bound genes (43505):
AL353052.1, ENSG00000226670, CDK11A, ENSG00000283234, ELP3, ENSG00000267653, ENSG00000225234, RAB30-DT, SLC34A1, POLR2J2, ARAP3, LOC359819, RBPJ, MRPL13, ENSG00000249820, DRAP1, MTCP1, ENSG00000214266, AC003092.1, FIZ1, ILF3-DT, AC024619.2, AP003027.1, AL136322.1, ENSG00000215004,
C11orf65, OR2M4, CLHC1, ODF2L, FAM133A, ENSG00000223782, GFRA2, AC009686.1, ENSG00000252139, LINC02932, MLLT11, ENSG00000249967, EPIC1, CLEC12A-AS1, AP3M2, ACTL7A, RNA5SP323, ZNG1F, ENSG00000236542, ENSG00000256378, TMEM184C, OR13Z3P, ENSG00000234091, AC090505.2, LINC00906,
TNNI3K, AC012339.1, TTTY15, MTND2P40, ENSG00000273806, ENSG00000279432, ENSG00000276087, LINC02714, LINC02987, CNOT6, ENSG00000236539, EVPL, C15orf32, UQCC6, AC114488.3, LEF1, MTND5P3, RHBDF1, SLC17A6-DT, ARMH3, ENSG00000272250, AL132857.1, SDS, NAE1, LINC02381,
LOC107986448, MIR4428, ENSG00000223650, YEATS4, AC092941.1, SLC30A6P1, ENSG00000251548, ENSG00000234169, AC008050.1, ENSG00000263781, ITGA10, RN7SL134P, ENSG00000233246, SNORA70, RPS21P1, ENSG00000249345, ENSG00000279326, ENSG00000268187, ENSG00000277577, AL133353.1, TTC39B, MTCO1P31, AC105265.4, RN7SL597P, MIS18A-AS1,
KCNK4, FLVCR2-AS1, FBXL12, HIGD1AP13, FGFR3P2, AC106028.5, PWWP3B, HDAC11, DHX35, OR4B2P, C3orf62, KIFBP, C17orf75, SINHCAF, SUCO, AKR1B1, RPL7P1, LOC105370169, MIR6508, ENSG00000234625, RPSAP5, AL121583.1, ENSG00000272438, LINC00707, ENSG00000273270,
ENSG00000224208, PLEKHG4, LNC-RHL1, LOC100421343, AC084291.1, AC009159.2, ENSG00000267594, PRAMENP, RN7SKP107, GPR33, ENSG00000250025, CENPQ, ERC2, HOXD10, BCL2L1, ATP1B3, AL023284.4, PLAU, ERVH48-1, MLLT10, AC008686.1, ENSG00000252337, KRTAP4-7, CSF3R, ENSG00000267526,
LOC100419700, ENSG00000218173, AC092431.1, GIMAP1, LOC196469, AC107373.2, SELENOS, RPS2P6, ENSG00000235052, ENSG00000260345, DDIAS, MRPL35, PGK1P2, AC005692.1, HSD17B1, ENSG00000255147, ZNF615, ENSG00000225579, MIR548AG1, KCTD13, RGS17, SUPT6H, AC084211.1, AC005329.2, Z85994.1,
LINC02245, ENSG00000260782, ENSG00000229010, FAM86HP, ENSG00000279203, SMIM15P2, CDHR5, AC011726.2, ATL2, INTS6, OTOP2, DESI2, RPL7AP37, AGA, PXDNL, FNDC5, LOC100129434, SLC7A5P1, AL513218.1, MIR136, ASCL5, WAC, INTS10, SHFL, RNU7-38P,
STMN1, AC103702.1, LINC01843, ENSG00000276107, LMX1A, ENSG00000270975, AC021146.12, GDAP1L1, LINC02914, FAU, ENSG00000279484, ENSG00000231503, IL1RAP, ENSG00000244265, LMF1-AS1, TANAR, SGPP1, AP2B1, RNU6-713P, MEX3B, POLR2F-AS1, ENSG00000262961, MIR4470, SLC25A42, ENSG00000250508,
SLC9A7, DGAT1, EFNB1, RNY4P29, AC006141.1, AL035701.1, OR6E1P, NXN, ZNF593OS, ZDHHC4, SSU72-AS1, AC091544.2, ENSG00000283245, ENSG00000225014, PRMT2, SLC15A1, DNAAF4-CCPG1, ENSG00000253480, ENSG00000235303, SNORD115-5, DYRK3-AS1, ENSG00000215812, ENSG00000250731, DLX2, MIR4694,
RNA5SP331, SCGN, AC009396.1, MTA2, AC008494.3, TTLL7-IT1, ENSG00000213187, ZNF443, MIR4795, ENSG00000251003, CREB3L2-AS1, MMD, PLXND1, C6orf47, COL4A6, RAD23B, ENSG00000253125, ENSG00000216475, ATP6V0E1, RBPMS, ENSG00000225447, ENSG00000256953, RNU1-31P, SAP30L, KCNG3,
RNF26, ENSG00000219039, MIR1246, VPS72, ENSG00000253481, SPATA17, PAGE5, ENSG00000248564, ACVR1B, WT1-AS, LOC101928782, XRRA1, ENSG00000270719, PARPBP, ENSG00000224207, LINC02472, ENSG00000267142, UBE2Q2P2, MIR184, ENSG00000230185, BRSK1, MIX23, MIR302CHG, ACY3, KCNMA1-AS2,
CENPNP1, ENSG00000231079, ENTPD8, CCR1, VCAM1, AP001046.1, ENSG00000264373, AC006003.1, ENSG00000226188, ENSG00000257720, ENSG00000240156, AC032011.1, AC026356.2, RNGTT, COG5, ENSG00000229112, DHRS4L1, GIPC3, ENSG00000279593, CD46P1, AC243829.1, MRFAP1L2, AC003988.1, AC008269.1, UBQLN3,
ENSG00000280287, AL157392.5, MAOA, COMMD1, LOC729998, GAMTP2, ENSG00000279869, ENSG00000170919, ENSG00000225510, AL670729.2, LINC03015, MTCYBP14, LOC124900526, ENSG00000280396, AC145207.1, ENSG00000248740, AC005993.1, VBP1, AC022447.2, HS3ST1, AC015853.1, ENSG00000231480, MIR5787, DHPS, ENSG00000233780,
ENSG00000254774, ENSG00000229738, SYT2, AC119424.1, Z97205.1, AC009948.3, ENSG00000244310, TMEM59, ENSG00000269460, CHM, ENSG00000267032, LPP, RIBC1, ENSG00000229032, NDUFB4, AC131211.1, RN7SKP279, RN7SL487P, RNU6-10P, LINC02487, ENSG00000214269, SLC22A16, U47924.3, ENSG00000258509, RNU6-660P,
VSTM2B-DT, ENSG00000262097, ENSG00000281295, LRATD1, ENSG00000279965, AC092140.1, AC080038.2, ZNF420, ACTG2, RNU1-63P, TTC28-AS1, ELAC1, PAQR7, IQSEC2, LINC01370, ENSG00000280916, ENSG00000249539, LMF1, Z95114.4, PFKFB3, ARHGEF37, CNOT8, PRPF6, RNU6-277P, ENSG00000267472,
SNORA80B, MIR1286, ENSG00000237848, ENSG00000268401, TRBV20OR9-2, PHLDA2, AMDHD1, ENSG00000277397, LNCOC1, ENSG00000213210, RAD51B, ENSG00000279443, SSC4D, LSM14A, TMIE, AL589765.6, ENSG00000230671, GDI1, IGLCOR22-2, RNA5SP463, ENSG00000255198, PCBP2-OT1, AC083964.1, C1orf210, ENSG00000258482,
RPUSD1, ENSG00000277568, BBS1, NUP210P1, ENSG00000250398, AGO1, RNU6ATAC29P, STUM, ELFN1-AS1, RPL37P25, SNORA11B, IL9R, DNAI3, LOC107986277, AL109935.1, RPL27P10, HMGN1P32, LOC100421257, ENSG00000235422, ENSG00000267166, RNU6-1131P, GLRX3, ENSG00000277511, ERCC2, DHX34,
IL17B, ENSG00000236208, ENSG00000261017, LINC00937, RPL3P9, ENSG00000279334, CHAC1, IGHV4-30-2, ENSG00000257384, NEXMIF, ENSG00000283256, MIR4289, LINC00972, SLC7A15P, EFCAB7, QTGAL, ENSG00000258623, AC010551.2, MIR3198-1, ZSWIM9, TDRP, ENSG00000227413, ENSG00000266101, C10orf53, CWF19L2,
TUSC3, KLHDC10, ENSG00000255995, ENSG00000245958, ENSG00000235489, LNCROPM, AC022113.1, AC108865.1, ENSG00000231565, AGO4, AL121845.4, MIR3122, SLIRP-OT1, AP005121.1, MIR1244-4, TBC1D4, ENSG00000215864, ENSG00000257897, POMP, SLC4A5, SMCO1, AC092811.1, ENSG00000204685, LOC124902280, AC013549.4,
IFT88, ENSG00000267402, ENSG00000273537, TSHZ1, MYOC, APBA3, LZTS1-AS1, ENSG00000233565, IGFL2-AS1, RN7SKP125, GMFG, SERPINB8P1, ENSG00000266969, RNF32-DT, AC007656.1, ENSG00000268858, ENSG00000256164, RNU7-195P, AC011491.3, MIR6893, ENSG00000223797, GAREM1, LRRTM2, LOC102723544, TTI2,
REV3L, ENSG00000280033, RPS2P17, MIR6745, UTP20, ENSG00000254988, OVOL1, ENSG00000267384, TICAM2, HACE1, CRYBG1-AS1, LINC02572, EEF1AKMT2, CSDE1, RN7SL272P, TSPYL4, NLRP10, ENSG00000257288, RPS7P6, LINC00506, MIR3671, ENSG00000278013, AC007603.1, HPS1, TMEM123-DT,
HSPA8P13, DIDO1, ENSG00000235701, CAMK1G, MARK2P4, SMIM29-AS1, COPB2-DT, SCMH1-DT, CHD9NB, ENSG00000229931, NCALD, KRTAP12-4, ENSG00000227638, RPS27AP6, SCYL2P1, DOCK9, THAP4, ENSG00000267748, TET3, MAP2K2, ENSG00000279427, ENSG00000279880, DUTP7, AC004875.1, ENSG00000260249,
EHBP1, LFNG, RNU4-67P, KL, TNPO3P1, SMAD1, LOC105371993, KRT79, LOC100419318, ZNF470, GCLC, ZNF496, MIR6874, SP3, ENSG00000230323, ENSG00000264187, ENSG00000259288, DEFA8P, RPL36AP35, ENSG00000265125, AL513314.2, DMRTC2, AC114730.1, IL6R, CKAP4,
ACTG1P19, MED12, H3Y1, JAM3, ENSG00000270673, ZNF875, ZNG1A, SMARCAL1, SOS1, HMGB1P35, DNAAF10, RPS15AP36, ZKSCAN8, ENSG00000175741, GASK1A, RNU6-541P, ENSG00000267265, LINC00302, ENSG00000178734, FOXA2, ENSG00000226745, AC093843.1, UQCRH, ENSG00000256134, BLTP2,
FADS1, ENSG00000226389, DNTTIP1, RN7SL38P, ZNF776, CYB5D1, RNU6-1, AL592402.1, GLUD1P2, AL121672.1, CYP2A7, VLDLR, GPT, RAET1M, CCDC81, ENSG00000237784, HIF1AN, AC055811.3, AC087286.4, LOC338694, AC103691.1, TAL1, ENSG00000255236, ENSG00000279814, DGAT2L6,
AF064860.1, AC009262.1, AL590378.1, AL137027.1, TAS2R15P, AC114803.1, ANK2, AC005005.4, ENSG00000215002, AC025171.5, PSG4, DMAP1, RILPL2, SLC2A14, RNA5SP27, ABCC10, SP9, CCL24, PKP2, INSIG2, RNU4-90P, AC091951.2, ZNF780A, MIR4505, AP002770.1,
PTPN23-DT, ENSG00000279396, AL359878.1, ENSG00000238042, NIBAN2, GAPLINC, AC010973.1, RN7SKP64, SLC2A10, NPTX1, PCSK6-AS1, C14orf93, EIF2B1, TDRG1, C8orf76, ENSG00000224161, ENSG00000273084, ENSG00000219163, ENSG00000264914, ENSG00000235081, EEF1DP1, CRYL1, AC025370.1, ENSG00000243993, KAAG1,
IFT74-AS1, IL18R1, ENSG00000236867, MIR6780B, PRPF3, ENSG00000229349, RN7SL484P, LINC01682, GNA15, RAB24, AC132192.1, ENSG00000260475, ALOX12P2, ITLN1, ENSG00000278944, SCML2P1, AC099482.1, PRSS51, CD7, ENSG00000223631, LINC01700, LOC124900520, AC131274.4, LINC01827, SNAPC1,
LOC105377730, ENSG00000236519, AL139099.1, OR4K14, C6orf52, RNU6-497P, ENSG00000276873, RASGEF1A, ENSG00000238268, SPRR1B, TMEM80, ARTN, C15orf61, MCM9, ENSG00000256077, ALOX5AP, SNX9-AS1, HBQ1, OAT, RNU4-18P, GMPR, AL135786.2, COG7, AC090164.2, LIMS1-AS1,
AC007652.1, KCNJ2, LINC02120, ST8SIA4, LIN28B, NSD3, SAMSN1, ENSG00000268620, ABTB2, ENSG00000225098, AL352984.1, ENSG00000197794, ADAM15, CEP20, ENSG00000279478, EPYC, ZNF670-ZNF695, JAKMIP1-DT, SNORD72, AL158211.3, ENSG00000267656, DERA, RNA5SP301, TST, LINC01252,
ENSG00000279663, S100A9, MUC15, PRR11, VKORC1, CD81-AS1, RPL18AP8, MOGS, METTL2B, FMO9P, PPARD, LINC00290, SWAP70, AC090150.2, RPL7AP8, KLF1, ENSG00000223774, LOC124900268, CSPG4, ENSG00000255519, VN2R10P, ENSG00000271652, SNX29, TNFSF13B, MIR590,
LOC100419092, ENSG00000273432, CD55, AC015917.2, ENSG00000218283, XCR1, SNAI3, AC091614.1, TMEM89, ENSG00000234115, TRAJ23, ENSG00000233405, PAPLN, GTSCR1, ENSG00000268541, RNU6-625P, ENSG00000214821, PLEKHB2P1, ASIC1, HAUS8P1, LOC645266, AC073896.3, METTL14-DT, ENSG00000261054, ZFAND1,
RNA5SP486, ENSG00000250432, RABL3, ENSG00000279065, MIR9-1, ENSG00000254883, ENSG00000249776, RAD21P1, AC107074.1, LINC00303, AC068295.1, ZDHHC23, ZNF32-AS1, LOC107984761, ENSG00000270917, METTL4, ENSG00000253429, AL391497.1, DENND5B-AS1, MMP2, ENSG00000225282, AC005774.2, ENSG00000255546, BBOF1, ENSG00000260317,
AC119427.1, UICLM, PPT1, ARFIP2, AC006064.1, KRTAP4-8, SLC2A2, THEM5, PDRG1, AC018445.1, LOC105375168, MIR4472-1, MCF2, DIRAS1, SEMA3G, ENSG00000255270, ENSG00000256721, AP003059.2, RPL23AP20, HMGCLL1, RNA5SP194, CD58, ENSG00000237530, CLMP, ALDH5A1,
IKZF5, KIR3DP1, ARMC5, AL359764.1, CDH8, TMED5, SBDSP1, TTC32, OR11G1P, MIR7850, PRSS23, UBOX5-AS1, LCN8, TLDC2, TRIB3, PRKCB, EPO, ENSG00000253698, ENSG00000260522, ENSG00000249489, ENSG00000279692, LOC124900409, SPACA7, FAM99B, MOBP,
REM1, ZP4, LY6L, ENSG00000230485, DHRS11, HEMGN, MIR4519, LINC01909, RNU6-371P, ETS2, MIR493, PAFAH1B2, IZUMO1, LOC100132977, VN1R57P, TPGS1, ELP5, ENSG00000218198, RPL21P68, DDX39BP2, ENSG00000253264, ENSG00000273782, AL117378.2, SNORD116-12, NPAP1,
LOC105372253, LOC105375844, EHD4-AS1, ENSG00000273998, AC003070.1, SEPTIN12, PCSK1, ENSG00000253961, LOC105372061, ENSG00000182621, AL358333.3, UPP1, ARHGAP9, PRND, AC084365.1, ENSG00000257405, RN7SKP270, ENSG00000279981, ENSG00000227081, CCDC32, LOC100128059, SMKR1, NECTIN2, ENSG00000243495, MAGT1,
ARK2N, ENSG00000229155, ENSG00000261471, ENSG00000230939, ENSG00000267581, ENSG00000280778, MIR4253, LINC02069, ENSG00000236703, GOLGA3, IPO5, AC010186.3, BCAN-AS2, HIGD1AP6, RN7SKP199, PFKM, AC007527.2, LOC124900414, ALDOA, ENSG00000228158, ENSG00000236514, MIR101-1, ZBTB26, DOCK6, ENSG00000229486,
RN7SKP106, CHCHD4P1, RNU6-278P, AC005606.2, ZMIZ1, DPM3, AC090630.1, AC099811.4, CATSPERQ, AC116616.1, LINC00472, TARBP1, ADCYAP1, OR4F13P, ENSG00000274420, MIR6089, ENSG00000279774, ENSG00000228702, FZD3, TCEAL2, AC138512.1, SURF4, ENSG00000226520, LOC124900473, ENSG00000231335,
OSBPL9, ENSG00000271278, WDCP, MIR4536-2, LONRF3, PTAR1, ZNF747-DT, SLC25A17, TSNAX-DISC1, ACTG1P14, ENSG00000219881, LARS2, PLAC1, ENSG00000244286, ENSG00000228589, GPR21, TRAV6, RNU7-87P, CCDC175, EXOC8, LINC02126, ENSG00000234382, TOE1, MIR135A2, AP000235.1,
RPS2P24, AC110285.5, LINC02872, ENSG00000279155, PIK3AP1, MIB2, AC084030.1, FTH1P25, AC107294.1, TINAGL1, LINC02317, PAK2, LOC124900437, ENSG00000235267, CCDC74BP1, VEGFB, ENSG00000225591, AL596247.1, LOC124902081, RNU6-141P, TCP11, RNVU1-18, SCML2, LOC124900364, AC022874.1,
RTL9, AC025857.2, ENSG00000236712, AC104417.2, RYR3, ENSG00000283535, CREB5, PSMB3, AP000915.1, BBOX1-AS1, ENSG00000249378, ENSG00000273716, RNA5SP297, ENSG00000227080, ARHGEF12, GSTK1, ENSG00000279087, IPCEF1, DHRS7C, AIFM1P1, MIR618, RPS26P31, RPS18P14, SH3BP4, ENSG00000253785,
AP000781.1, ENSG00000266149, ENSG00000236717, CAPZA3, CHRNA4, LINC03040, IRF6, AL512488.1, ACTRT3, ENSG00000281881, ENSG00000256128, DMWD, LENG1, ENSG00000249028, LOC105371006, STAG3L4, ENSG00000225795, WASHC4, ENSG00000228082, ENSG00000254944, GALNT14, PSMB4, IGKC, LIN9, ZNF100,
RPUSD2, R3HCC1, AL137802.1, AC108482.1, ASH2L, ENSG00000237166, ENSG00000217539, ZNF683, LOC105378066, AC026583.1, DLGAP4-AS1, AL772337.2, AC022509.3, S100A3, TLR4, ENSG00000279591, PTS, STX7, ENSG00000237528, DDB1, ENSG00000184844, AC011396.1, LINC02227, ENSG00000237453, LOC101060119,
EIF2B3, AL021878.2, ENSG00000268157, CRH, FLJ30679, AGFG2, MIR3681, ALOX15B, ENSG00000260924, AGPAT5P1, ENSG00000278868, AC115099.1, ENSG00000201715, RNU6-772P, ENSG00000265907, ENSG00000255539, LRRC8B, NISCH, AC011510.1, ENSG00000234337, ENSG00000256379, BROX, LOC107987142, GATA1, AP006547.1,
SHROOM4, CD209, PAK1, IFI44L, ENSG00000271616, ENSG00000235857, RN7SKP42, BX284656.1, DEPTOR, ENSG00000260900, AC023469.2, ENSG00000220960, ENSG00000279673, CENPV, ENSG00000199218, LOC100131553, ENSG00000228121, IGHVIII-67-4, ENSG00000266527, MIR8074, TARDBP, LOC100287243, ZNF85, RPL12P6, CHST1,
RPL3P13, ZNF565, ENSG00000224448, DDT, ENSG00000279358, EPHX2, ENSG00000236796, LINC01070, ENSG00000231409, AC083836.1, ENSG00000235924, ENSG00000230789, RNU6-1110P, KCTD6, LINC02743, MIR548AQ, CACNB4, ENSG00000254151, RNU6-1116P, INF2, ENSG00000279284, RNU6-654P, DUX4L19, AC245052.1, MVK,
AL021937.4, CCDC82, MIR6871, DCLK1, AP004609.3, RNA5SP40, POLR2G, ENSG00000279610, RPL23AP23, AC018358.1, ENSG00000253912, ACTA2, PEX16, DRAM1, RN7SL308P, AC027020.2, CZIB, ENSG00000252296, ANAPC2, ABCA15P, AC144836.1, CNTLN, TSPAN17, GPLD1, NCBP1,
LOC105379311, ZNF142, ENSG00000233717, SLURP1, ENSG00000242686, LINC02909, SOAT1, HTR1B, ENSG00000250061, ENSG00000235420, EMILIN1, AC091564.2, KRT14, GRPEL2, LINC01395, RNY4P18, ENSG00000283339, LOC124901505, CTSC, GP2, CTBP2, ADGRE5, PIP5K1C, ENSG00000229878, H2BP7,
ENSG00000228957, LINC01527, APOL6, AC009137.1, ATP5MK, IFI6, AL133297.1, UBL5, RNA5SP33, WDR49, PLA2G2D, ENSG00000215117, SKIC8, LRRIQ3, ENSG00000241358, ENSG00000267340, ENSG00000237971, ENSG00000256407, ENSG00000250045, AC079305.3, ENSG00000255220, DPY19L1, SNCA, DHRS7, LINC02037,
UTF1, RPL30P6, TSEN34, ENSG00000258636, RAB9A, ADAMTSL2, DLG5, PLAGL2, HDAC9, ENSG00000235262, LINC01278, SPATA12, PELI2, ZFHX4, BPIFB2, TRAJ21, ENSG00000234338, ENSG00000235243, ENSG00000264860, AC128709.3, AC034236.3, ENSG00000215440, RPL3P1, MTMR10, ENSG00000235994,
ENSG00000235808, ENSG00000272724, DNMBP, ENSG00000273933, AC069287.2, LINC00500, NAA30, RN7SL184P, OXNAD1, AP001007.3, AC105094.1, SNORD116-6, C1GALT1P3, AC026787.1, ENSG00000132204, ENSG00000261779, AL355816.1, ENSG00000188002, ENSG00000218574, AC124057.1, TOX4P1, ENSG00000259512, DZIP1, MEA1, LOC100288073,
SYNPO2L, MIR1244-3, ENSG00000269737, AL353581.1, AL162497.1, ENSG00000251477, PAPPA2, SPANXA1, ENSG00000213956, FHDC1, RD3L, ENSG00000258074, TMEM209, ST18, CGB2, ENSG00000254305, CTDNEP1, NDUFB4P3, LINC02877, RN7SL218P, RABGAP1L-AS1, LOC105376588, MIR4326, FRG2GP, LINC02784,
AL603839.2, PTK6, AGBL4, CST8, AICDA, AC104777.1, ENSG00000267280, CDK5RAP3, ENSG00000280120, BMX, AC005740.4, AC004825.2, NAV2, LINC01679, ZFP1, AF129408.1, PHAF1, LOC124906380, ENSG00000258648, KCNT2, ENSG00000236459, BUB1B, FAM47E-STBD1, TRIM31-AS1, ENSG00000215120,
AC008759.3, CHRM4, STK4-DT, XK, ENSG00000233951, ENSG00000236146, AC069079.1, ZNF354C, ST7-AS2, MAP4K3-DT, PLA2G4D, RPL31P61, SIK2, RPS29P20, SUGT1P1, ENSG00000274265, ENSG00000235339, CEP72, AC093083.1, ENSG00000259531, ENSG00000233588, ENSG00000212994, ENSG00000226161, ENSG00000230756, RN7SL290P,
MMD2, ENSG00000253897, AC079384.1, AC004023.1, DRICH1, AC245187.1, AP000240.1, AC084125.1, EEF1E1, SERPINA5, MBTPS2, ENSG00000188223, LOC105370047, ZFPM1-AS1, ENSG00000267317, RNF13, GMNN, KRT87P, ABRAXAS1P1, RNY1P2, AC060765.1, AC106874.1, LOC105378798, LINC02662, SSH3,
AC091180.5, AC126175.2, MIR7854, THSD4-AS1, BCL10, C6orf118, PLA1A, RFX5-AS1, ENSG00000239443, EIF3EP3, LOC124901521, ENSG00000270367, IGHVII-28-1, NDUFS4, SNORA59A, ARHGDIG, IGHV3-21, ENSG00000267654, MED11, ZNF552, LOC100533631, SRPRB, DCLK2, ENSG00000260156, AFF4-DT,
ENSG00000253421, ENSG00000251513, DDHD2, CEACAM7, LOC105379301, POM121, ARMC9, ENSG00000276680, AC125613.1, WNT7B, ZNF618, MIR5003, TOMM5, AL136295.6, FNDC3B, LINC02648, AC093911.1, DPY19L2, ENSG00000233457, ENSG00000185168, STK17A, C7orf33, AC096564.2, AL121906.2, RNA5SP352,
HCN3, LOC124900245, TNFSF15, AC090360.1, WWC1, SNORD114-21, ENSG00000206417, AL590483.1, SSPN, AL645941.1, ENSG00000250929, ENSG00000225046, MOV10L1, AC108142.1, PSG8, ENSG00000215367, EEF1B2P3, AC004160.1, APOBEC3B, AADACP1, SEPTIN7P2, AC092119.2, ENSG00000231392, AOC4P, LINC01354,
BIRC3, ENSG00000267148, AOAH-IT1, PPP4R3B, CCDC163, YPEL2, MPLKIP, AC089998.1, LY86, VDAC1P9, LOC389602, MTCO1P45, KNTC1, ENSG00000283421, LOC100418961, NMT1, QKI, ANAPC16, ENSG00000250377, ZNF736, ERCC6L, GCC2-AS1, SLC44A1, PPIAP81, ENSG00000253553,
LOC124904151, ENSG00000220412, AC125257.1, LOC124901526, CD72, AL133268.3, AL133370.1, AATF, RPL7AP47, KLF8, AL049539.1, ENSG00000251079, RN7SKP24, AC133528.1, CSDC2, EPB41, LOC100420347, COIL, TM4SF19, RNU6-36P, AP001120.1, NID1, ENSG00000270699, C3orf38, CEP57,
LOC107985433, LOH12CR2, PCGF5, KRT18P58, SACK1E, DHDDS, APELA, AOPEP, MTCYBP32, MT-TM, UBOX5, PRKAR1B-AS1, GDPD2, IFI16, ENSG00000274680, ENSG00000229704, ENSG00000234685, SH2D6, LOC101929130, HDC, PRSS37, PCDHA10, AC055822.1, B4GALNT1, LOC100508046,
MIR6816, YLPM1, ENSG00000270670, CD27, TCP11L1, DCUN1D2, TECR, PGGT1B, ENSG00000230807, ENSG00000273961, ZNF202, ENSG00000253840, RNU2-59P, PRR25, STX19, ENSG00000223478, KITLG, LDOC1, MFAP4, MAN1B1, AL121790.2, CHST6, AC099681.2, NDUFB4P8, RNU6-784P,
IGLC5, AL132855.1, ENSG00000223313, CCDC125, ENSG00000279656, SCLT1, ENSG00000265356, AL161772.1, DNAH11, AC113382.2, LINC00575, ADRB1, MCHR1, UBXN1, MTHFSD, ENSG00000259275, ZNF221, MTCO3P21, ZNF519, MED30, KCNG4, AC243967.3, ENSG00000232559, MBLAC1, LDAH,
VPS29, RNU6-316P, GPS2, KRT18P68, RANBP3, MRPL53P1, MIR4714, RN7SL672P, KCNJ4, ENSG00000214825, LINC01109, RNU6-1044P, SNORA1B, LOXL2, RN7SL382P, AC012363.2, PARG, AC007342.5, ENSG00000272139, KRT8P17, SPOCK2, RB1, HACL1, ENSG00000260290, AC025766.1,
ENSG00000278987, AC007663.3, ENSG00000279071, MIR200A, LINC00309, GRIN1, AC013356.3, AC009118.1, ENSG00000234384, FLYWCH1P1, C1orf115, PGAM1, LINC01565, MIR4292, ENSG00000228616, TRIM32, ENSG00000270507, C20orf204, ENSG00000275115, PALS1, CNIH3-AS2, RNU1-49P, TMEM132D-AS1, ENSG00000230647, OVOL2,
AC026124.2, ENSG00000266959, ENSG00000279807, LRRC37A, OTOR, AC132807.1, OR51C4P, LOC105370489, MIR8073, ENSG00000234177, ENSG00000237331, TIMM13, PCED1CP, VPS18, LOC105372832, MAN1C1, IRAG1-AS1, ENSG00000228238, ENSG00000226390, LONP1, MIR6827, ENSG00000255513, ENSG00000251999, F2R, RNASE12,
MARCHF10-AS1, ENSG00000216621, ENSG00000271200, MIR1206, EXT1, ENSG00000228040, SSBP3P5, CLTB, ENSG00000251234, AP005271.1, GZF1, PAX6, TP53I11, IFNWP5, ENSG00000267611, PTH1R, S100A8, ITPA, RPH3AL, ENSG00000227370, ATP10A, DNPH1, TIALD, MINK1, ENSG00000234518,
LOC124904671, MOSPD1, AC025465.2, XIAP, VGLL2, ENSG00000237382, H2AC16, ENSG00000276386, AL137071.1, PRPF39-DT, LINC02343, RPL3, ENSG00000224888, ENSG00000263252, ENSG00000213159, ENSG00000259664, RPL31P53, GANC, TMEM175, PLCE1-AS1, BRD7P7, ENSG00000228999, ENSG00000258971, ENSG00000218226, ENSG00000280444,
IL31RA, RNA5SP434, CAVIN3, AC016556.1, RBBP6, RAB15, CYB561D1, ENSG00000276116, RN7SL186P, ORAI3, HMGN2, TRBJ2-2P, LOC107984377, ENSG00000248114, MRPL44, AC109460.4, PASK, AL592301.1, ENSG00000231296, SUCLA2-AS1, TM4SF5, ZBTB7C, LINC01778, LOC124900187, CTSS,
RPS23P5, ENSG00000224039, RSF1, AP000477.2, PKD2L2, C8orf48, DCST1, ENSG00000228044, RN7SKP117, LOC100130121, TRIB1, ENSG00000228938, SEPTIN7, HSPE1-MOB4, LOC124909425, SEC13, APOA1, UMAD1, MIR4466, ENSG00000280139, ANKS1A, LINC01821, URAHP, RN7SL14P, ENSG00000279549,
POLR2C, SHROOM3, ENSG00000249973, C2orf80, ACTR2, NUB1, ENSG00000267315, ZC3H7B, CREBBP, CFAP97P1, ZSCAN16-AS1, ENSG00000249494, RNU6-81P, RNU6-429P, SYNJ2-IT1, MIR5681A, ENSG00000232375, NACAP2, TNS4, ENSG00000274064, ENSG00000258655, AC008635.1, DUTP6, ENSG00000236822, PXT1,
ENSG00000274930, MIR3180-4, NUPR1, MIR4493, FENDRR, NINL, PTGR3, SLC38A10, ENSG00000276949, TRBJ1-4, ENDOU, SORL1-AS1, ENSG00000276189, TRIP6, PADI6, RRM2, AMPD1, KRTAP5-2, AC091885.2, CHRAC1, MYO1C, ITGAL, ENSG00000223511, AC008652.1, AL360093.1,
BTNL2, LOC124903074, ENSG00000230202, HNRNPDL, TCIRG1, RN7SKP223, PSORS1C2, ATP8A1, NDUFS6P1, OSR2, AP000766.1, ENSG00000267102, NDFIP2-AS1, INTS15, ENSG00000279602, MLLT10P2, DLGAP1, ENSG00000236550, AL353593.1, RNVU1-15, RNF157-AS1, RPL31P57, ENSG00000278498, LOC124902013, ENSG00000261067,
ENSG00000215177, PLCD1, ENSG00000183055, PCGF1, ENSG00000270332, CTDSP2, ZFHX3-AS1, ENSG00000243828, IL9RP5, LYG1, AC135012.2, DYNLT5, AC090970.2, SHF, RNU6-249P, AL023581.2, ENSG00000225170, CYP4F26P, ELOA, USP13, ENSG00000268564, SP4, LOC101927557, MON1A, VAV3-AS1,
PLA2G3, SCUBE1-AS1, ENSG00000250105, PMF1, DEDD2, CYP26B1, LOC102724135, MSANTD2P1, ENSG00000267287, AL355336.1, FPR1, ENSG00000230626, ENSG00000271543, LINC01637, PRKG2-AS1, ENSG00000279044, ENSG00000234571, AP000943.1, ENSG00000259580, ENSG00000213440, TSPAN2, NCOA6, ENSG00000176268, MIR744, VSIG4,
ASMER1, NDFIP1, ZC3H3, NARF, ENSG00000249367, RPL30, ENSG00000230084, SUN2, SGSH, C2orf78, RCHY1, ARAP2-AS1, PRICKLE2-AS3, SPACA9, NINJ2-AS1, NUTM2A-AS1, MIR4713HG, KRT1, MTRES1P1, M6PR, ENSG00000228019, ENSG00000276667, CDON, GTF2E1, RPL9P17,
LCN15, PCDH15, YWHAE, SNPH, ENSG00000259466, SFTPB, AC012186.2, ENSG00000273046, RN7SL267P, RN7SKP190, MIR1193, ENSG00000214121, AC005562.1, HNRNPH1, TYMS, ENSG00000224751, POLR2B, LINC02179, LINC01399, ENSG00000268015, IFI30, CYB5B, NUCKS1P1, MMP20, LUADT1,
RN7SL668P, CEP43, ENSG00000272160, BTF3, LOC102723831, ENSG00000262222, FGF16, CC2D1B, MIR550B1, AC099344.2, PRSS1, TIAL1, AC113143.1, ENSG00000260007, ENSG00000279985, LINC00222, AC008543.5, RNU2-33P, AC243654.1, PTBP1, JAKMIP2, MED10, MIR7975, ENSG00000231967, MIR325HG,
ENSG00000227685, ENSG00000230056, IQUB, AC084018.2, TOMM40P4, SNORD115-32, TAF1L, AF111169.2, EEIG2, ENSG00000238049, RNU6-943P, ENSG00000213987, RNU6-750P, TRPC5, SLC25A10, GALR3, CCL4L2, LOC124900399, ENSG00000281325, SLC4A9, AC007953.1, IQCC, VAV3, ENSG00000234017, MIR3914-2,
NBPF15, ENSG00000262470, ZNF778, SNORA36A, AL133481.3, QRFPR, ENSG00000233885, STAG3, AC073964.1, VTRNA1-1, TBC1D9-AS1, RPL18AP3, ENSG00000260014, RBM38, ENSG00000235937, NACA3P, ENSG00000226342, LINC02389, CLEC12A, FBXW2, ATG4C, CCDC86, AKR1C7P, LOC101060067, KRT18P48,
MIR4527HG, RAB7A, RN7SL215P, CCN1, AP004609.1, COX15, RPL4P3, SAG, RPL36AP51, AL645608.2, ENSG00000282502, MACROD2, PHB2, ATP2A1-AS1, BCAP29, ENSG00000275827, RPA3, AL513327.1, FAM81A, RPL10P11, HDDC2, TMEM165, FOXI1, AC087500.2, AC022182.1,
ENSG00000280270, ENSG00000259577, ENSG00000278400, AP003355.2, AC008945.1, AC005392.1, ADNP, ENSG00000213790, ENSG00000225122, MIR4717, LINC01929, ENSG00000202249, ENSG00000232502, ENSG00000281227, ENSG00000279498, NUDT16L2P, MLX, SORBS2-AS1, RNU6-1325P, RPL7P29, ZNF585A, UNC93B5, RNU2-60P, AGMAT, AL160396.1,
DGCR8, RNU6-494P, FTCDNL1, PAOX, FAM168A, KCNK10, ST13P19, RPL23AP37, RNF157, Z97198.1, CRIPTO, AC007349.2, LASP1NB, LINC00847, PYURF, AL121757.2, ELP6, DRC8, LOC107985532, CCDC28B, RN7SL37P, CTNNA2, LOC105374768, ACVR2B-AS1, TOR3A,
RABEPK, AC084357.2, AC073869.5, AL121612.1, AC243965.2, LOC100130357, AC012358.1, LOC730098, RNY3P15, MTND5P30, GLP1R, DENND5B, MIR6814, ENSG00000215368, CLYBL-AS2, SERPINB13, ENSG00000258128, LOC105375971, TMEM147, SEC11C, IL23R, AL139286.2, RPL35A, LANCL1, SPRY2,
CABLES2, MIR4473, AC011465.1, ANXA4, CEBPZOS, PWWP2A, ENSG00000228613, KTI12, PNLIPRP2, UPF1, KLK6, ENSG00000249766, AC006974.2, CD96, EFCAB8, Z93241.1, PPIAP64, ENSG00000275395, ENSG00000279406, ZC3H15, ENSG00000225739, SNORD115-21, RNU6-128P, BX255923.1, BOLL,
MIR6828, IRX3, RN7SL850P, AL132656.3, DBF4B, AP007216.2, RNU6-680P, RSU1, KCNMB1, QNG1, TRBJ1-2, AL358393.1, RNU6-1211P, LINC02303, PRSS54, AL627230.4, SNRNP25, ENSG00000259084, CA3, SNORD69, MIR105-2, MIR4291, ENSG00000249071, MRPL4, ENSG00000227001,
CSTF2T, ENSG00000268879, MTMR3, AC100830.2, TRAM2-AS1, HSD17B3, ALPL, CCNL2, ENSG00000232824, MIR4439, CNEP1R1P1, ENSG00000251186, RPL17P17, SAMD12, ENSG00000231467, ENSG00000224069, ENSG00000251285, TEAD1, ZNF785, FGF6, ENSG00000283273, ENSG00000177337, RPL6P7, AC010300.1, ENSG00000253439,
MAD1L1, ENSG00000228510, DAPK3, HMGN1P31, UCK2, HK2, TRNP1, ENSG00000236008, AC096649.1, SUMO1, ENSG00000283625, IGHV1-12, NPIPB8, PCDHGA11, FKBP9, OR10Z1, ENSG00000233155, AC135048.2, DCDC2C, NUP62, APOF, ELK1, ENSG00000272921, ENSG00000132832, BMP5,
GRN, PRSS16, CYB561D2, ENSG00000253288, GAPDHP58, PACSIN1, AC023669.1, H4C3, AC010969.2, PRRC2C, ENSG00000251778, ENSG00000239392, ENSG00000264031, AP1M2, ETFRF1, RPS3AP34, TRIM60P14, ERG, MIR6768, MTIF3, LOC124902096, LOC124900229, NEO1, RPL18AP7, FBXW4,
GCA, RNU4-51P, MIR623, AC120053.1, NCSTN, MTND4LP24, ENSG00000271618, AC125603.1, MESDP1, RPL6P31, RNU6-122P, AC092652.2, PCLAF, INMT, DDX6, AL162400.1, RNU6-1121P, SEPTIN7P12, RNU7-41P, VIT, MAFK, B3GNT9, RN7SL457P, ENSG00000233108, SMU1,
ENSG00000241286, MIR7-3, ENSG00000230911, TRMT2B, LMOD1, SUOX, LCA5, LOC107984807, SACK1C, GZMOP, ZGLP1, NBEAP4, TMX3, ULK4P2, JMJD1C-AS1, ENSG00000281571, SNORA80A, RPL18P3, ARL10, ENSG00000225355, RNA5SP119, ENSG00000272524, SLC37A1, AL590068.1, ENSG00000188185,
DYNAPP2, MIR607, ENSG00000241411, ENSG00000257773, NBR2, DVL1, AMZ2P1, UNC5CL, DDX1, MDC1-AS1, XPNPEP2, PRAC1, NALF2, RNU7-57P, SNORA47, RHEBL1, CCL7, ENSG00000253105, LRIG3-DT, ZC4H2, ENSG00000229020, TUBGCP6, HGS, SORBS3, HS3ST3B1,
OR10A4, MAGED2, ENSG00000199883, AC022778.1, LINC01056, ENSG00000270393, ENSG00000244682, RNU6-1224P, AC002480.2, AKAP13, PTGES, ENSG00000244723, SNORA31, RNU6-878P, LINC01932, ENSG00000257767, KAZALD1-DT, STMN2, AC011389.2, LIX1L-AS1, KIN, AC079328.2, AC090948.1, SHD, SNORD95,
LSM12, FIBCD1, CEACAM19, COL28A1, TGDS, ENSG00000269476, SLC38A1, RBM44, SF3A3, ENSG00000253603, CYCSP52, ENSG00000242267, NXPE1, ENSG00000270591, ENSG00000280607, ENSG00000230502, ARHGAP42P3, ZNF830, AC092725.1, AC005840.2, SYPL1P1, TFAP2B, AC096631.1, ATP6V0A4, ENSG00000278655
